Organism: Gallus gallus
Source: Gene Ontology annotations
Aspect: biological process
Evidence codes: IEA electronic annotation

Genes annotated directly (2):
- CCNC (cyclin C): involved in, IEA
- CDK3 (cyclin dependent kinase 3): involved in, IEA

GO term: G0 to G1 transition
The mitotic cell cycle phase transition whose occurrence commits the cell from the G0 quiescent state to the G1 phase. Under certain conditions, cells exit the cell cycle during G1 and remain in the G0 state as nongrowing, non-dividing (quiescent) cells. Appropriate stimulation of such cells induces them to return to G1 and resume growth and division. The G0 to G1 transition is accompanied by many changes in the program of gene expression.
Identifier: GO:0045023
Parent terms: is a cell cycle process
